Organism: Homo sapiens
Source: ChEA3 tissue library, innate immunity
Content: genes co-expressed with the factor in samples of this tissue

Co-expressed genes (300):
PITX2, TEK, HOXC8, TRABD2B, NPPB, HSPB8, BNC1, NNMT, TAGLN, HAND1, GDF2, BDKRB1, HOXB9, TYRP1, PAPPA, NPNT, FOXL1, CCN1, DSC3, JPH2, MYOCD, NKX2-5, KRT18, KRT8, GKN1,
CPZ, HAPLN1, ACTC1, NID2, HMGA2, FDCSP, PEAR1, KRT7, TBX3, DLC1, GPR87, ACTA2, GATA6, FRMD6, SOD3, VEGFC, ARSI, DSP, CTHRC1, TCIM, HOXD10, KISS1, ITGA2, TFPI2, GATA4,
TBX2, EGFLAM, CREB3L1, SLCO2A1, SLC22A3, GDF6, KDELR3, ADGRL4, TSPAN8, ACTG2, LMCD1, LRRN4, PXDN, CCN4, NRK, CNN1, EVA1A, PTHLH, PHLDB2, PRSS35, SERPINE1, SERPINH1, LUM, FBLIM1, GPX8,
KRT19, WNT2, IL33, ITGA1, LAYN, KDR, NGF, LOX, CHSY3, TMEM200A, MFGE8, PARVA, HOXD9, SOX17, SSTR1, IL11, CCN2, IGFBP7, THSD1, ADAMTS12, RSPO3, CPA4, MAGEA2B, AADAC, SYDE1,
MYL7, F2RL2, ADAMTS19, HOXC6, AQP1, NPY, IGF2, FOXD1, CAVIN1, HAND2, MAB21L2, MAGEA2, EGFL6, ADGRG6, MYL9, MYRF, COL18A1, MXRA8, MYCT1, AJUBA, CDH11, EFEMP2, BMP2, COLEC10, CD248,
ANXA8, COL15A1, FKBP10, ANKRD1, PENK, GPC6, DKK1, HOXC9, AC004231.7, PDGFRB, CCDC80, MFAP2, BMPER, IL32, UBD, NTF3, LAMC2, LRIG3, SLC7A2, TGFB1I1, CFH, RGS5, MT1B, AFAP1L2, TTC4P1,
OR2I1, MSRB3, ADAMTS9, BGN, TPM1, ANXA10, FSHR, BMP4, FST, ROR2, SACK1B, EDNRA, RP11-415I12.2, C1S, SCARF2, VTN, SH2D4A, ARSJ, THY1, HOXD13, GPR176, GNG11, LURAP1L, KRTAP2-3, RPL29P19,
IL6ST, C1R, OR10Y1P, FLT1, HSPG2, VASN, MEDAG, CACNG6, OSMR, CLMP, SHC1, CXCL10, SERTM2, SRPX2, SYNPO, TBX15, MGARP, LOXL1, AMOTL2, ADAMTS1, TRIM55, TEAD3, FBLN2, LAMB1, MAGEA3,
PDGFRA, KRT8P8, ODAPH, DIRC1, RP11-411G2.1, ITGB6, LMO7, CHRM2, PRSS23, FBN1, TBX18, FERMT2, MYOZ2, COL16A1, IP6K3, EBF4, FERMT1, RP11-495P10.9, SLC7A4, BMP10, CPA1, HOXD11, LOXL2, DDR2, PCOLCE,
ERRFI1, STC2, TM6SF2, LCN1, FGF5, SOWAHB, RAB27B, TPBG, FGF2, MFAP5, CKAP4, FHL2, CXCL12, KCTD14, SERPINE3, DCBLD1, ITGB1, APCDD1L, CALD1, CLDN6, RBPMS, IKBIP, S100A16, ARF4, TOM1L1,
ZSWIM5P3, JCAD, PAMR1, FZD8, FSTL3, PDE5A, HOXB6, CXCL11, FAP, TFF1, RSPO4, P3H3, SPRR2F, YIPF5, TMIGD3, FBN2, RRAS2, SERPINE2, FSTL1, SLIT3, RECK, BDNF, FMOD, PRDX6, EHD2,
IFNWP19, MMP13, ODAM, PRKCA, NTS, BTG4, TMEM98, FAM114A1, OR11N1P, GBP4, TMPRSS11E, CDH5, FKBP14, LIMS4, ANXA3, SVEP1, MYL3, DCN, NRG2, RASGRF2, FGB, SEMA4C, GULP1, PTGFR, HEG1

Transcription factor: FOXC2 (forkhead box C2)
